# UGAGCAG

Organism: Mus musculus
Source: miEAA, miRBase Seed family mature

microRNAs (1):
mmu-miR-7018-5p
